PMC11257964__F1
Homo sapiens, Harmonizome dataset PFOCR Pathway Figure Associations 2024

Molecular machinery of apoptosis, pyroptosis, and necroptosis (Pathway Figure Optical Character Recognition, )

Study: PMC11257964
Link: https://pfocr.wikipathways.org/figures/PMC11257964__F1.html
Set type: pathway
Association: protein-pathway associations extracted from figures in published literature
Measurement: association by literature curation

Genes (12):
FAS, NLRP3, TRAF2, RIPK3, MLKL, FADD, NLRC4, RIPK1, BID, TRADD, BAX, GSDMD
